# EOMES (eomesodermin)

Organism: Homo sapiens
Source: TransmiR v3, ChIP-seq

Level 1: binding at a predicted promoter (148):
hsa-mir-373, hsa-mir-3180-4, hsa-mir-4770, hsa-mir-3132, hsa-mir-548ao, hsa-mir-6791, hsa-let-7a-2, hsa-mir-597, hsa-mir-7706, hsa-mir-4454, hsa-mir-6077, hsa-mir-10523, hsa-mir-7845, hsa-mir-6871, hsa-mir-1301, hsa-mir-4436b-1, hsa-mir-765, hsa-mir-582, hsa-mir-7107, hsa-mir-8082, hsa-mir-4451, hsa-mir-125b-1, hsa-mir-708, hsa-mir-345, hsa-mir-1284,
hsa-mir-372, hsa-mir-5681a, hsa-mir-30a, hsa-mir-7973-2, hsa-mir-628, hsa-mir-10526, hsa-mir-326, hsa-mir-4300, hsa-mir-3156-3, hsa-mir-613, hsa-mir-10396a, hsa-mir-8086, hsa-mir-5194, hsa-mir-130b, hsa-mir-6068, hsa-mir-6512, hsa-mir-1233-1, hsa-mir-4487, hsa-mir-7106, hsa-mir-664b, hsa-mir-3680-2, hsa-mir-548h-2, hsa-mir-1263, hsa-mir-301b, hsa-mir-6132,
hsa-mir-5579, hsa-mir-604, hsa-mir-5688, hsa-mir-2909, hsa-mir-5699, hsa-mir-4448, hsa-mir-6828, hsa-mir-3605, hsa-mir-4302, hsa-mir-1302-5, hsa-mir-4726, hsa-mir-1305, hsa-mir-1256, hsa-mir-4477b, hsa-mir-10396b, hsa-mir-4472-2, hsa-mir-624, hsa-mir-1302-3, hsa-mir-874, hsa-mir-557, hsa-mir-3610, hsa-mir-1200, hsa-mir-3650, hsa-mir-9898, hsa-mir-1252,
hsa-mir-6728, hsa-mir-4699, hsa-mir-766, hsa-mir-378h, hsa-mir-5582, hsa-mir-607, hsa-mir-22, hsa-mir-603, hsa-mir-5690, hsa-mir-6514, hsa-mir-99a, hsa-mir-100, hsa-mir-9851, hsa-mir-12136, hsa-mir-3180-2, hsa-mir-193a, hsa-mir-9986, hsa-mir-3180-1, hsa-mir-4768, hsa-mir-6863, hsa-mir-3615, hsa-mir-4435-1, hsa-mir-1243, hsa-mir-7157, hsa-mir-132,
hsa-mir-3143, hsa-mir-6776, hsa-mir-4654, hsa-mir-4704, hsa-mir-6827, hsa-mir-125b-2, hsa-mir-3173, hsa-mir-4662a, hsa-mir-3651, hsa-mir-6511a-2, hsa-mir-6124, hsa-mir-1248, hsa-mir-5087, hsa-mir-4683, hsa-mir-6775, hsa-mir-3188, hsa-mir-4262, hsa-mir-548n, hsa-mir-6754, hsa-mir-103a-1, hsa-mir-646, hsa-mir-938, hsa-mir-12135, hsa-mir-3648-2, hsa-mir-6080,
hsa-mir-6073, hsa-mir-9718, hsa-mir-5011, hsa-mir-143, hsa-mir-122b, hsa-mir-145, hsa-mir-3190, hsa-mir-760, hsa-mir-4296, hsa-mir-2355, hsa-mir-130a, hsa-mir-371a, hsa-let-7c, hsa-mir-6730, hsa-mir-6770-2, hsa-mir-6715a, hsa-mir-4734, hsa-mir-556, hsa-mir-1296, hsa-mir-4519, hsa-mir-4329, hsa-mir-1279, hsa-mir-3529

Level 2: binding at a promoter supported by high-throughput data (30):
hsa-mir-6866 hsa-mir-4646 hsa-mir-367 hsa-mir-302a hsa-mir-4666a hsa-mir-6757 hsa-mir-6878 hsa-mir-302b hsa-mir-302d hsa-mir-6511b-2 hsa-mir-4522 hsa-mir-1908 hsa-mir-4727 hsa-mir-550a-1 hsa-mir-3145 hsa-mir-4728 hsa-mir-3146 hsa-mir-4652 hsa-mir-548f-1 hsa-mir-4485 hsa-mir-302c hsa-mir-6777 hsa-mir-3119-2 hsa-mir-6511a-1 hsa-mir-6770-1
hsa-mir-33b hsa-mir-9-1 hsa-mir-548d-1 hsa-mir-4641 hsa-mir-4794
